Organism: Macaca mulatta
Source: Gene Ontology annotations
Aspect: biological process
Evidence codes: IEA electronic annotation

Genes annotated directly (3):
- LRP2 (LDL receptor related protein 2): involved in, IEA
- ROCK1 (Rho associated coiled-coil containing protein kinase 1): involved in, IEA
- TUBA4A (tubulin alpha 4a): involved in, IEA

Further genes annotated to more specific terms (6):
- CHRNA7 (cholinergic receptor nicotinic alpha 7 subunit)
- PHACTR1 (phosphatase and actin regulator 1)
- PTN (pleiotrophin)
- SSNA1 (SS nuclear autoantigen 1)
- TAOK2 (TAO kinase 2)
- ZNF365 (zinc finger protein 365)

GO term: neuron projection arborization
The process in which the anatomical structures of a neuron projection are generated and organized into branches. A neuron projection is any process extending from a neural cell, such as axons or dendrites.
Identifier: GO:0140058
Synonyms: neurite arborization; neurite branching; neuron projection branching
Parent terms: is a neuron projection morphogenesis
Child terms with annotated genes: dendrite arborization (5); axon arborization (1)
